# complement-dependent cytotoxicity

Organism: Homo sapiens
Source: Gene Ontology annotations
Aspect: biological process
Evidence codes: IDA direct assay; IMP mutant phenotype

Cell killing caused by the membrane attack complex formed following complement activation.

Genes annotated directly (2):
- IGHG1 (immunoglobulin heavy constant gamma 1 (G1m marker)): involved in, IDA PMID:11711607
- RAB27A (RAB27A, member RAS oncogene family): involved in, IMP PMID:24404184

Identifier: GO:0097278
Parent terms: is a cell killing
